# GO0030285 integral to synaptic vesicle membrane

Organism: Homo sapiens
Source: miEAA, miRWalk GO mature

microRNAs (3):
- hsa-miR-615-3p
- hsa-miR-92a-3p
- hsa-miR-335-5p
